NWD2 (Homo sapiens): relations recorded in curated interaction databases

NWD2 interacts with DDX39A (BioGRID) [PMID 32393512]; SOCS2 (BioGRID) [PMID 28883622].